TUT1 (Homo sapiens): relations recorded in curated interaction databases

TUT1 interacts with AGO4 (BioGRID) [PMID 33961781]; BACH2 (BioGRID) [PMID 33961781]; BEX1 (BioGRID) [PMID 33961781]; CDC37 (IntAct) [PMID 22939624]; CENATAC (IntAct/BioGRID) [PMID 26186194, 28514442, 33961781]; CPSF1 (IntAct/BioGRID) [PMID 21102410]; CPSF2 (IntAct/DIP) [PMID 18288197, 21102410]; CPSF3 (IntAct/DIP/BioGRID) [PMID 18288197, 21102410]; CPSF4 (IntAct) [PMID 21102410]; CSTF2 (IntAct/DIP) [PMID 18288197, 21102410]; FBXO6 (BioGRID) [PMID 22268729]; FCGRT (BioGRID) [PMID 33961781]; FGL1 (IntAct/BioGRID) [PMID 26186194, 28514442, 33961781]; GAPDHS (BioGRID) [PMID 33961781]; HMOX1 (BioGRID) [PMID 21102410]; HNF4A (BIND) [PMID 14988562]; HUWE1 (BioGRID) [PMID 25147182]; IL32 (BioGRID) [PMID 25178676]; KATNBL1 (IntAct/BioGRID) [PMID 32296183]; LARP7 (IntAct/BioGRID) [PMID 18281698, 26725010, 29845934, 33961781]; LSM3 (BioGRID) [PMID 33961781]; LSM4 (BioGRID) [PMID 33961781]; LSM5 (IntAct/BioGRID) [PMID 28514442, 33961781]; LSM6 (IntAct/BioGRID) [PMID 28514442, 33961781]; LSM7 (BioGRID) [PMID 33961781].
TUT1 interacts with MED17 (BioGRID) [PMID 33961781]; MEPCE (BioGRID) [PMID 17643375, 29845934]; PIN1 (BioGRID) [PMID 16055720]; PIP5K1A (IntAct/DIP) [PMID 18288197]; PRNP (BioGRID) [PMID 36543142]; PRPF3 (IntAct/BioGRID) [PMID 28514442, 33961781]; PRPF31 (IntAct/BioGRID) [PMID 28514442, 33961781]; PRPF4 (IntAct/BioGRID) [PMID 19615732, 26496610, 28514442, 33961781]; RECQL4 (BioGRID) [PMID 29229926]; RNPS1 (BioGRID) [PMID 33961781]; SART3 (IntAct/BioGRID) [PMID 19615732, 28514442, 32839293, 33961781]; SNRPB (BioGRID) [PMID 33961781]; SNRPD2 (BioGRID) [PMID 35271311]; SNRPD3 (BioGRID) [PMID 33961781]; SNRPE (IntAct/BioGRID) [PMID 28514442, 33961781]; SNRPF (IntAct/BioGRID) [PMID 28514442, 33961781, 35271311]; SNRPG (BioGRID) [PMID 28514442, 33961781]; SNRPGP15 (IntAct) [PMID 28514442]; SNRPN (IntAct/BioGRID) [PMID 28514442, 33961781]; SOX2 (IntAct/BioGRID) [PMID 23667531]; SSB (BioGRID) [PMID 35271311]; SYMPK (IntAct/DIP) [PMID 18288197]; TIMELESS (BioGRID) [PMID 22863883]; TRIM67 (BioGRID) [PMID 36215168]; USP15 (IntAct/BioGRID) [PMID 19615732, 28276505, 32839293, 33961781].
TUT1 interacts with USP4 (IntAct/BioGRID) [PMID 19615732, 33961781]; YTHDF1 (IntAct/BioGRID) [PMID 28514442, 33961781]; YWHAQ (BioGRID) [PMID 20618440]; YWHAZ (IntAct) [PMID 20618440]; ZNF547 (BioGRID) [PMID 33961781].